DDOST (Homo sapiens): relations recorded in curated interaction databases

DDOST interacts with A2M (IntAct) [PMID 17174955]; ACADM (BioGRID) [PMID 26344197]; ACE2 (BioGRID) [PMID 34709727]; ACP3 (BioGRID) [PMID 28675297]; ACTB (IntAct) [PMID 17174955]; ADAM9 (BioGRID) [PMID 35271311]; ADCK2 (IntAct/BioGRID) [PMID 32707033]; AGO1 (IntAct) [PMID 17932509]; AGO2 (IntAct) [PMID 17932509]; AGO3 (IntAct/BioGRID) [PMID 19167051]; AGR2 (BioGRID) [PMID 30575818]; ALPP (IntAct) [PMID 17174955]; ANKHD1 (BioGRID) [PMID 35271311]; ANKRD17 (BioGRID) [PMID 35271311]; ANKRD55 (BioGRID) [PMID 31620119]; ANPEP (BioGRID) [PMID 34709727]; APBB1 (BioGRID) [PMID 35271311]; APOD (IntAct) [PMID 17174955]; APP (IntAct) [PMID 30664241]; ARF6 (IntAct) [PMID 17353931]; ARFIP2 (BioGRID) [PMID 35271311]; ARHGAP19 (IntAct/BioGRID) [PMID 32203420]; ARL8B (IntAct) [PMID 17174955]; ASAH1 (IntAct) [PMID 17174955]; ASB11 (BioGRID) [PMID 24337577].
DDOST interacts with ASPH (BioGRID) [PMID 35271311]; ASXL2 (BioGRID) [PMID 35271311]; ATF2 (IntAct/BioGRID) [PMID 22304920]; ATL3 (BioGRID) [PMID 35271311]; ATP1A1 (BioGRID) [PMID 26344197]; ATP2A2 (BioGRID) [PMID 35271311]; ATP5F1A (IntAct) [PMID 17174955]; ATP5F1B (IntAct) [PMID 17174955]; ATP5F1C (BioGRID) [PMID 26344197]; ATP5F1D (BioGRID) [PMID 26344197]; ATP5MG (BioGRID) [PMID 26344197]; ATP6V0D1 (IntAct) [PMID 17174955]; ATP6V1A (IntAct/BioGRID) [PMID 17174955, 26344197]; ATP6V1B2 (IntAct) [PMID 17174955]; AUP1 (BioGRID) [PMID 21857022]; AXL (IntAct/BioGRID) [PMID 35384245]; AZU1 (IntAct) [PMID 17174955]; BACH1 (BioGRID) [PMID 35271311]; BCAP31 (BioGRID) [PMID 35271311]; BIRC3 (BioGRID) [PMID 30948266]; BMI1 (IntAct/BioGRID) [PMID 34316702]; BRCC3 (IntAct/BioGRID) [PMID 19615732]; BRD4 (BioGRID) [PMID 32416067]; BSG (BioGRID) [PMID 34709727]; BUB1 (BioGRID) [PMID 35271311].
DDOST interacts with BUB1B (BioGRID) [PMID 35271311]; CALR3 (BioGRID) [PMID 31056421, 34079125]; CALU (BioGRID) [PMID 34079125]; CANX (IntAct/BioGRID) [PMID 26344197, 29568061, 35271311]; CAPN6 (IntAct) [PMID 17174955]; CCDC47 (BioGRID) [PMID 35271311]; CCNF (BioGRID) [PMID 36114006]; CCNT1 (BioGRID) [PMID 35271311]; CDC42 (BioGRID) [PMID 31871319]; CDK9 (BioGRID) [PMID 26209609, 35271311]; CFTR (IntAct/BioGRID) [PMID 26618866, 36012204]; CHD3 (BioGRID) [PMID 28977666]; CIT (BioGRID) [PMID 31586073]; CKAP2 (BioGRID) [PMID 35271311]; CKMT1A (IntAct) [PMID 17174955]; CKMT1B (IntAct) [PMID 17174955]; CLEC4D (BioGRID) [PMID 34709727]; CLEC4E (BioGRID) [PMID 34709727]; CLN3 (BioGRID) [PMID 20562859, 23464991]; CLN6 (IntAct) [PMID 30177828]; CLTC (BioGRID) [PMID 26344197]; CNR2 (IntAct/BioGRID) [PMID 31616248]; COQ8A (IntAct/BioGRID) [PMID 32707033]; COX15 (IntAct/BioGRID) [PMID 29128334]; COX4I1 (BioGRID) [PMID 26344197].
DDOST interacts with CTC1 (BioGRID) [PMID 35271311]; CTSB (BioGRID) [PMID 34709727]; CTSG (IntAct) [PMID 17174955]; CTSL (BioGRID) [PMID 34709727]; CTSS (BioGRID) [PMID 34709727]; CUL3 (BioGRID) [PMID 35563538]; CUL4A (BioGRID) [PMID 30945288]; CUL7 (BioGRID) [PMID 24711643]; CUL9 (BioGRID) [PMID 31343991]; CYB5A (BioGRID) [PMID 35271311]; CYB5R3 (BioGRID) [PMID 31536960]; CYP11A1 (IntAct) [PMID 17174955]; CYP19A1 (IntAct) [PMID 17174955]; DAD1 (IntAct/BioGRID) [PMID 31831667, 35271311]; DDR2 (IntAct/BioGRID) [PMID 35384245]; DDRGK1 (BioGRID) [PMID 32807901]; DDX39A (BioGRID) [PMID 26344197]; DDX39B (BioGRID) [PMID 26344197]; DERL1 (BioGRID) [PMID 28137758]; DIABLO (BioGRID) [PMID 32877691]; DLST (IntAct) [PMID 17174955]; DMXL1 (BioGRID) [PMID 35271311]; DNAJB11 (BioGRID) [PMID 33957083]; DNAJB12 (BioGRID) [PMID 33957083, 35271311]; DNAJB9 (BioGRID) [PMID 33957083].
DDOST interacts with DNAJC10 (BioGRID) [PMID 33957083]; DNAJC25 (BioGRID) [PMID 33957083]; DNAJC3 (BioGRID) [PMID 33957083]; DNAJC30 (BioGRID) [PMID 33957083]; DOT1L (BioGRID) [PMID 35850772]; DPP4 (BioGRID) [PMID 34709727]; DSG2 (BioGRID) [PMID 35271311]; DUSP9 (BioGRID) [PMID 28675297]; DYRK4 (IntAct/BioGRID) [PMID 32707033]; E2F4 (BioGRID) [PMID 35253629]; EDEM1 (BioGRID) [PMID 32423001]; EDEM3 (BioGRID) [PMID 28366632]; EED (BioGRID) [PMID 24457600]; EFTUD2 (BioGRID) [PMID 28515276]; EHD4 (BioGRID) [PMID 26344197]; EIF2AK3 (BioGRID) [PMID 35271311]; EIF6 (IntAct) [PMID 17353931]; EMC1 (BioGRID) [PMID 27342126, 35271311]; EMC2 (BioGRID) [PMID 27342126, 35271311]; EMC3 (BioGRID) [PMID 35271311]; EMC4 (BioGRID) [PMID 35271311]; EMC8 (BioGRID) [PMID 35271311]; EMD (BioGRID) [PMID 35271311]; EP300 (BioGRID) [PMID 33742100]; EPHA8 (IntAct/BioGRID) [PMID 35384245].
DDOST interacts with ESR2 (BioGRID) [PMID 29509190]; ESYT1 (BioGRID) [PMID 35271311]; EXD2 (BioGRID) [PMID 32877691]; EZH2 (BioGRID) [PMID 36517590]; FAF1 (BioGRID) [PMID 24885147]; FAM20C (BioGRID) [PMID 32149426]; FAM241A (BioGRID) [PMID 35271311]; FANCD2 (BioGRID) [PMID 31180492]; FANCI (IntAct/BioGRID) [PMID 26496610]; FBXO6 (BioGRID) [PMID 22268729]; FGFR1 (BioGRID) [PMID 18022941]; FHIP2B (IntAct) [PMID 34882091]; FKBP8 (BioGRID) [PMID 32877691, 35271311]; FN1 (BioGRID) [PMID 19738201]; FURIN (BioGRID) [PMID 34709727]; FZR1 (BioGRID) [PMID 33306668]; GABARAPL1 (IntAct) [PMID 20562859]; GABRA1 (BioGRID) [PMID 36030824]; GAPDH (IntAct) [PMID 17174955]; GATA4 (BioGRID) [PMID 35182466]; GBA1 (IntAct) [PMID 17174955]; GIGYF2 (BioGRID) [PMID 35271311]; GLB1 (IntAct) [PMID 17174955]; GSTK1 (IntAct/BioGRID) [PMID 17353931]; GUSB (IntAct) [PMID 17174955].
DDOST interacts with H4C1 (BioGRID) [PMID 30804502]; H4C11 (BioGRID) [PMID 30804502]; H4C12 (BioGRID) [PMID 30804502]; H4C13 (BioGRID) [PMID 30804502]; H4C14 (BioGRID) [PMID 30804502]; H4C15 (BioGRID) [PMID 30804502]; H4C16 (BioGRID) [PMID 30804502]; H4C2 (BioGRID) [PMID 30804502]; H4C3 (BioGRID) [PMID 30804502]; H4C4 (BioGRID) [PMID 30804502]; H4C5 (BioGRID) [PMID 30804502]; H4C6 (BioGRID) [PMID 30804502]; H4C8 (BioGRID) [PMID 30804502]; H4C9 (BioGRID) [PMID 30804502]; HACD3 (BioGRID) [PMID 35271311]; HADHB (BioGRID) [PMID 26344197, 31536960]; HDAC4 (BioGRID) [PMID 27684187]; HDAC5 (BioGRID) [PMID 21081666]; HDAC6 (BioGRID) [PMID 35676659]; HEXIM1 (BioGRID) [PMID 35271311]; HLA-B (IntAct) [PMID 17353931]; HMOX2 (BioGRID) [PMID 35271311]; HNF4A (BIND) [PMID 14988562]; HNRNPH1 (BioGRID) [PMID 26760575]; HOOK2 (IntAct) [PMID 34882091].
DDOST interacts with HOXB6 (BioGRID) [PMID 35271311]; HSP90AA1 (BioGRID) [PMID 26344197]; HSP90AB1 (BioGRID) [PMID 26344197]; HSP90B1 (BioGRID) [PMID 26344197, 35271311]; HSPA13 (BioGRID) [PMID 33957083]; HSPA5 (IntAct/BioGRID) [PMID 17174955, 33957083]; HSPD1 (IntAct) [PMID 17174955]; HUWE1 (BioGRID) [PMID 25147182]; IGBP1 (IntAct/BioGRID) [PMID 26496610]; IGF1R (IntAct/BioGRID) [PMID 35384245]; ILF2 (BioGRID) [PMID 22939629]; ILK (IntAct/BioGRID) [PMID 32707033]; INSR (IntAct/BioGRID) [PMID 35384245]; ISG15 (BioGRID) [PMID 33024031, 34599178]; ITFG1 (BioGRID) [PMID 25437307]; JAGN1 (BioGRID) [PMID 26344197]; JUN (IntAct) [PMID 25609649]; JUP (BioGRID) [PMID 35271311]; KAT6A (BioGRID) [PMID 35271311]; KAT7 (BioGRID) [PMID 35271311]; KATNB1 (BioGRID) [PMID 37689310]; KDM3A (BioGRID) [PMID 35271311]; KLF16 (IntAct/BioGRID) [PMID 35140242]; KRTCAP2 (BioGRID) [PMID 22266900, 35271311]; LAMP1 (IntAct/BioGRID) [PMID 29568061].
DDOST interacts with LARP7 (BioGRID) [PMID 35271311]; LAS1L (BioGRID) [PMID 35271311]; LGALS3 (BioGRID) [PMID 24755837]; LGALS9 (BioGRID) [PMID 31995728]; LIN52 (BioGRID) [PMID 35271311]; LIN54 (BioGRID) [PMID 35271311]; LMBR1L (BioGRID) [PMID 31073040]; LRRC59 (BioGRID) [PMID 34079125]; LRRK2 (IntAct) [PMID 31046837]; LTB4R2 (IntAct/BioGRID) [PMID 28298427]; LTK (IntAct/BioGRID) [PMID 35384245]; MAGEA6 (IntAct/BioGRID) [PMID 17353931]; MAGT1 (IntAct/BioGRID) [PMID 22939629, 26344197, 31831667, 35271311]; MAOA (IntAct) [PMID 17174955]; MAPK15 (IntAct/BioGRID) [PMID 32707033]; MAPK6 (IntAct/BioGRID) [PMID 21900206]; MAPT (IntAct) [PMID 35063084]; MCC (IntAct) [PMID 17353931]; MCM2 (BioGRID) [PMID 25963833]; MEN1 (BioGRID) [PMID 35850772]; METTL14 (IntAct/BioGRID) [PMID 29507755, 36597993]; MGST1 (BioGRID) [PMID 31536960]; MLEC (IntAct/BioGRID) [PMID 22988243, 31831667, 35271311]; MOB3C (BioGRID) [PMID 37536630]; MOV10 (BioGRID) [PMID 22658674].
DDOST interacts with MPO (IntAct) [PMID 17174955]; MT-CO2 (BioGRID) [PMID 26344197]; MTX1 (BioGRID) [PMID 31536960]; MYBL2 (BioGRID) [PMID 35271311]; MYC (BioGRID) [PMID 29467282]; NCAPD3 (IntAct) [PMID 29028794]; NFXL1 (BioGRID) [PMID 35271311]; NHLRC3 (BioGRID) [PMID 35271311]; NOP56 (BioGRID) [PMID 34079125]; NPC1 (BioGRID) [PMID 33144569]; NR2C2 (BioGRID) [PMID 30463901]; NR3C1 (BioGRID) [PMID 35124280]; NRP1 (BioGRID) [PMID 34709727]; NSG1 (BioGRID) [PMID 35271311]; NTRK1 (BioGRID) [PMID 25921289]; NTRK3 (IntAct/BioGRID) [PMID 35384245]; NUDCD1 (IntAct) [PMID 29021621]; NUDCD2 (BioGRID) [PMID 35271311]; NUP210 (BioGRID) [PMID 35271311]; NXF1 (BioGRID) [PMID 22658674]; NXT1 (IntAct/BioGRID) [PMID 21988832]; OST4 (IntAct/BioGRID) [PMID 31831667, 35271311]; OSTC (IntAct/BioGRID) [PMID 31831667, 35271311]; P2RY6 (IntAct/BioGRID) [PMID 30833792]; PACRGL (BioGRID) [PMID 35271311].
DDOST interacts with PAEP (IntAct/BioGRID) [PMID 26496610]; PARP1 (BioGRID) [PMID 35013556]; PAWR (BioGRID) [PMID 35271311]; PDHA1 (IntAct/BioGRID) [PMID 29128334]; PDIA4 (BioGRID) [PMID 34079125]; PER2 (BioGRID) [PMID 35122331]; PEX1 (BioGRID) [PMID 35271311]; PGRMC1 (IntAct/BioGRID) [PMID 17353931, 35271311]; PGRMC2 (BioGRID) [PMID 35271311]; PHB1 (BioGRID) [PMID 26344197, 27025967]; PHF8 (BioGRID) [PMID 35271311]; PIAS1 (BioGRID) [PMID 34537242, 35271311]; PICALM (BioGRID) [PMID 35271311]; PLAGL1 (BioGRID) [PMID 35271311]; PLEKHA4 (BioGRID) [PMID 31091453]; PMAIP1 (BioGRID) [PMID 32913203]; POC5 (IntAct/BioGRID) [PMID 26638075]; POMK (IntAct/BioGRID) [PMID 32707033]; POR (BioGRID) [PMID 35271311]; PPT1 (BioGRID) [PMID 26217791]; PRKCZ (IntAct/BioGRID) [PMID 32707033]; PRKN (BioGRID) [PMID 35256949, 35509820]; PRTN3 (IntAct) [PMID 17174955]; PSEN1 (IntAct/BioGRID) [PMID 25959826]; PTEN (BioGRID) [PMID 31685992].
DDOST interacts with PTP4A3 (IntAct) [PMID 17353931]; PTPRH (BioGRID) [PMID 28675297]; PTPRN (IntAct/BioGRID) [PMID 27880917]; PTPRO (BioGRID) [PMID 28675297]; PTPRU (BioGRID) [PMID 28675297]; RAB1A (BioGRID) [PMID 35271311]; RAB21 (BioGRID) [PMID 35271311]; RAB2A (BioGRID) [PMID 35271311]; RAB3A (BioGRID) [PMID 35271311]; RAB5C (BioGRID) [PMID 35271311]; RAB7A (BioGRID) [PMID 35271311]; RAC2 (BioGRID) [PMID 31871319]; RAF1 (BioGRID) [PMID 36244648]; RB1CC1 (BioGRID) [PMID 34226595]; RBM14 (BioGRID) [PMID 35271311]; RBM26 (BioGRID) [PMID 35271311]; RBM4B (BioGRID) [PMID 35271311]; RDH13 (BioGRID) [PMID 26344197]; RECQL4 (BioGRID) [PMID 29229926]; REL (BioGRID) [PMID 35271311]; RFXANK (IntAct/BioGRID) [PMID 17353931]; RHOA (BioGRID) [PMID 31871319]; RHOC (BioGRID) [PMID 31871319]; RHOH (BioGRID) [PMID 31871319]; RND2 (BioGRID) [PMID 31871319].
DDOST interacts with RNF10 (BioGRID) [PMID 35271311]; RNF113A (BioGRID) [PMID 35819319]; RNF123 (BioGRID) [PMID 29676528]; RNF4 (BioGRID) [PMID 29180619]; RNF8 (BioGRID) [PMID 35831895]; ROR2 (IntAct/BioGRID) [PMID 35384245]; RPN1 (IntAct/BioGRID) [PMID 26344197, 31831667, 35271311]; RPN2 (IntAct/BioGRID) [PMID 26344197, 28514442, 31831667, 33961781, 34079125, 35271311]; RRP1 (BioGRID) [PMID 35271311]; SAP18 (IntAct/BioGRID) [PMID 17353931]; SBK2 (IntAct/BioGRID) [PMID 32707033]; SCAMP3 (BioGRID) [PMID 26344197]; SCARB2 (IntAct) [PMID 17174955]; SCD (BioGRID) [PMID 35271311]; SDC3 (BioGRID) [PMID 28675297]; SEC23A (BioGRID) [PMID 35271311]; SEC23B (BioGRID) [PMID 35271311]; SEC24B (BioGRID) [PMID 35271311]; SEC61A1 (BioGRID) [PMID 26344197]; SEC61B (BioGRID) [PMID 34079125, 35271311]; SEC63 (BioGRID) [PMID 26344197]; SIX1 (BioGRID) [PMID 35271311]; SLC15A3 (IntAct/BioGRID) [PMID 30833792]; SLC16A11 (IntAct) [PMID 28666119]; SLC25A3 (BioGRID) [PMID 22939629].
DDOST interacts with SLC25A5 (IntAct) [PMID 17174955]; SLC25A6 (IntAct) [PMID 17174955]; SLC2A1 (BioGRID) [PMID 24981860]; SMG7 (BioGRID) [PMID 35271311]; SMIM22 (IntAct) [PMID 29765154]; SMYD3 (IntAct) [PMID 17353931]; SOX2 (BioGRID) [PMID 34732716]; SPCS3 (BioGRID) [PMID 35271311]; SPTLC1 (BioGRID) [PMID 35271311]; SRPRB (BioGRID) [PMID 35271311]; SRSF11 (IntAct/BioGRID) [PMID 21988832]; SSR1 (BioGRID) [PMID 26344197, 35271311]; SSR3 (BioGRID) [PMID 22939629, 26344197, 35271311]; SSR4 (BioGRID) [PMID 22939629, 26344197, 35271311]; ST14 (BioGRID) [PMID 33961781]; STAU1 (BioGRID) [PMID 23125841, 30948266]; STAU2 (BioGRID) [PMID 35271311]; STING1 (IntAct/BioGRID) [PMID 21903422]; STIP1 (BioGRID) [PMID 33239621]; STS (IntAct) [PMID 17174955]; STT3A (IntAct/BioGRID) [PMID 24981860, 31831667, 35271311]; STT3B (IntAct/BioGRID) [PMID 22939629, 26344197, 31831667, 35271311]; STYXL1 (IntAct) [PMID 17353931]; SUPT6H (BioGRID) [PMID 35271311]; SUZ12 (BioGRID) [PMID 24457600].
DDOST interacts with SYNE3 (BioGRID) [PMID 34079125]; SYVN1 (BioGRID) [PMID 31056421]; TACC1 (BioGRID) [PMID 35271311]; TCTN1 (IntAct/BioGRID) [PMID 26638075]; TCTN2 (IntAct/BioGRID) [PMID 26638075]; TCTN3 (IntAct/BioGRID) [PMID 26638075]; TECR (BioGRID) [PMID 26344197]; TEX101 (IntAct/BioGRID) [PMID 30097533]; TGOLN2 (IntAct/BioGRID) [PMID 29568061, 35696571]; TIA1 (BioGRID) [PMID 35271311]; TMBIM4 (IntAct/BioGRID) [PMID 17353931]; TMED9 (BioGRID) [PMID 35271311]; TMEM106B (BioGRID) [PMID 33545068]; TMEM258 (IntAct/BioGRID) [PMID 26472760, 31831667]; TMEM33 (BioGRID) [PMID 35271311]; TMEM41B (BioGRID) [PMID 30352685]; TMEM43 (BioGRID) [PMID 35271311]; TMPO (BioGRID) [PMID 35271311]; TMPRSS11B (BioGRID) [PMID 34709727]; TMPRSS2 (BioGRID) [PMID 34709727]; TMPRSS4 (BioGRID) [PMID 34709727]; TMX1 (BioGRID) [PMID 35271311]; TNFRSF1A (IntAct) [PMID 14743216]; TNFRSF1B (IntAct) [PMID 14743216]; TNRC6C (BioGRID) [PMID 35271311].
DDOST interacts with TOMM22 (BioGRID) [PMID 31536960]; TOMM40 (BioGRID) [PMID 31536960]; TOMM5 (BioGRID) [PMID 31536960]; TOR1AIP1 (BioGRID) [PMID 35271311]; TPP1 (IntAct) [PMID 17174955]; TRIM13 (BioGRID) [PMID 17314412]; TRIM67 (BioGRID) [PMID 36215168]; TUFM (BioGRID) [PMID 26344197]; TUSC3 (BioGRID) [PMID 35271311]; TYRO3 (IntAct/BioGRID) [PMID 35384245]; UBE2O (BioGRID) [PMID 36273042]; UBQLN2 (BioGRID) [PMID 30442662]; UFL1 (BioGRID) [PMID 32807901, 35271311]; UGT2B7 (IntAct) [PMID 24366439]; UNC93B1 (IntAct/BioGRID) [PMID 21903422, 30833792]; UQCRB (BioGRID) [PMID 26344197]; UQCRC2 (BioGRID) [PMID 26344197]; UQCRQ (BioGRID) [PMID 26344197]; USP11 (BioGRID) [PMID 36490346]; VAPA (BioGRID) [PMID 34079125, 35271311]; VAPB (BioGRID) [PMID 24885147, 26344197, 35271311]; VCAM1 (IntAct) [PMID 22623428]; VCP (BioGRID) [PMID 35562734]; VDAC1 (IntAct/BioGRID) [PMID 17174955, 26344197, 29128334]; VDAC2 (BioGRID) [PMID 22939629, 24981860, 26344197, 31536960].
DDOST interacts with VDAC3 (BioGRID) [PMID 26344197, 31536960]; VIM (IntAct/BioGRID) [PMID 26496610]; VIRMA (BioGRID) [PMID 29507755]; VRK2 (BioGRID) [PMID 35271311]; WDR5 (BioGRID) [PMID 33022573]; WDR7 (BioGRID) [PMID 35271311]; WWOX (BioGRID) [PMID 30619736]; XAB2 (IntAct/BioGRID) [PMID 30021884]; YTHDF3 (BioGRID) [PMID 35271311]; ZBTB2 (BioGRID) [PMID 33301849]; ZC3H13 (BioGRID) [PMID 35271311]; ZC3H18 (BioGRID) [PMID 29298432]; ZC3HAV1 (BioGRID) [PMID 35271311]; ZDHHC5 (IntAct) [PMID 31402609]; ZMPSTE24 (BioGRID) [PMID 22939629]; ZNF598 (BioGRID) [PMID 28685749]; ZRANB1 (BioGRID) [PMID 35944360].
DDOST is in a complex with CANX (CORUM) [PMID 22016385]; DAD1 (IntAct/CORUM) [PMID 12887896, 14681455, 27085638, 31831667]; DERL1 (CORUM) [PMID 22016385]; DERL2 (CORUM) [PMID 22016385]; MAGT1 (IntAct/CORUM) [PMID 12887896, 14681455, 27085638, 31831667]; MLEC (IntAct) [PMID 14681455, 27085638, 31831667]; OST4 (IntAct) [PMID 14681455, 27085638, 31831667]; OSTC (IntAct) [PMID 14681455, 27085638, 31831667]; RPN1 (IntAct/CORUM) [PMID 12887896, 14681455, 22016385, 27085638, 31831667]; RPN2 (IntAct/CORUM) [PMID 12887896, 14681455, 22016385, 27085638, 31831667]; SELENOK (CORUM) [PMID 22016385]; SELENOS (CORUM) [PMID 22016385]; STT3A (IntAct/CORUM) [PMID 12887896, 14681455, 22016385, 27085638, 31831667]; STT3B (IntAct/CORUM) [PMID 12887896, 14681455, 27085638, 31831667]; TMEM258 (IntAct) [PMID 14681455, 27085638, 31831667]; TUSC3 (CORUM) [PMID 12887896]; VCP (CORUM) [PMID 22016385].